LMX1B (LIM homeobox transcription factor 1 beta)
Homo sapiens, ChEA3 tissue library, osteoblast

Content: genes co-expressed with the factor in samples of this tissue

Co-expressed genes (300):
PCSK9 MSX2 EGFL6 FGD5 PRRX1 RP11-266L9.6 CACNA2D3 MROH9 RP11-266L9.3 LRP4 MN1 IRX4 SCML2P2 PAX1 TMOD3 SYNDIG1 MUC5AC CHODL ADAMTS3 ROBO2 CABYRP1 ARHGAP17 LHFPL2 STK24 PPEF1
SPSB4 KBTBD11 KCND3 OLFML1 ELFN1 SYT1 TOX TMOD2 ZC3H12C ELN FABP3 EDN3 SDHDP6 SIPA1L2 PLA2G4A GPRC5D BASP1 SLC47A1 LCMT1 GPRC5A FOXP2 TMEM50A ABCC1 C11orf87 FAM3D
DNAH10OS ZIC1 NECAB2 CNTNAP2 MDFIC SLC2A12 FLRT3 CYTH3 RP3-468K18.7 SHISAL1 SIX2 SLC7A11 GHR ZFP91 EIF3KP1 ZNF664 CMKLR1 ABCC2 HPD HECW2 TNFRSF11A RP11-549B18.3 RPTN S100P CYP7A1
PRDM6 BMERB1 SWAP70 NQO1 FHAD1 CNR1 KLF3 PRKCH FRMD4B PKDCC CSGALNACT1 CTBP2 CDC50B TJP2 PDE7B TRPC3 HES1 UGDH GAPDHP72 TEX36 VWA5A PLD5 ZIC2 RADIL XPNPEP2
VSTM4 PRKD3 PPP2R1B PALM2AKAP2 PBX1 SH3RF3 EYA4 KLF4 ALDH3A2 FXYD1 MAN2A1 MYLIP ARHGAP23 PLPP3 CYYR1 RANBP9 ADSS2 NTN1 CHMP1B ZIC4 NR4A3 PDIA5 INSYN1 MAP1B GUCY1A1
CPT1A TMEM74 FOXC1 GRIK3 PABPC5 CTA-253N17.1 ST6GALNAC2 DPY19L2P5 POPDC3 PTGER4 NKAIN1 TIMP2 XG RP1-13D10.2 SDAD1P2 IFNGR1 ERG CBX3P2 RTL6 DEFB116 IGHVIII-38-1 AC073465.1 AL139333.1 CDY10P GSTA5
ISCA1P3 MTATP6P20 MTND2P7 PSMC1P13 RP11-1059L18.1 RP11-365P13.6 RP11-393K19.1 RP11-402D21.3 RP11-444B24.2 RP11-568J23.7 RP11-593F5.1 RP11-642E20.5 RP13-266I11.1 RPL18AP17 RPL22P22 RPS27P26 RPS2P25 SNRPEP6 SSX14P TBC1D3P4 TRAJ43 VN1R3 VN1R92P GREM2 CARS1P1
RP11-56P9.4 TRBV6-5 RP1-93L7.4 RP11-511B7.1 RP11-622A1.1 RP11-960H2.2 SDC4P DCHS1 AC092170.1 RP11-140K17.2 HS6ST1 RP11-589N15.1 TMEM184A CTNND2 ATOH8 LURAP1L AC092066.6 FXYD7 ZNF521 AIMP1P2 KLHL13 RP11-274E7.1 RP11-849F2.10 PLXNA2 DPRX
RP13-644M16.5 CHCHD2P5 ATP6V0CP2 CDRT15P5 RPL12P23 AHR KDM1B GMDS AC099799.1 ADGRB3 SH2D4A TRBVA PLEKHG1 NFATC1 MTCO1P29 RP5-1092L12.2 RSPO2 RPL36AP35 MID1 RP5-926E3.1 PDE8A ECRG4 ATP5MGP6 NF1P9 SEC22C
OR5D17P OR10G7 ALCAM SLC39A2 CH507-236L23.5 RPL29P28 RSL24D1P6 KREMEN1 KAZN RAB7B RP1-6P5.2 SCEL ZIC5 CCDC92 RAET1E AC006262.11 SIX1 GALNT2 IGFL2 NGEF ANK1 MBP KRT17P8 RP11-310H4.6 RP11-214K3.5
HMGN2P4 ADIRF PTN RP11-335G20.7 TBPL1 STX11 FAM107B FZD7 TGFB3 SH3GL2 AC079112.1 GPR174 OR4C49P PEX12P1 DOK6 NPAS3 RP11-385N17.3 GNAL SPTLC3 DRGX FER1L6 LIPN TFAMP1 LTC4S OR8G5
AUTS2 EGFR TNFSF9 RP11-729L2.2 RP11-111E14.2 HTRA3 MACO1 SUMO2P3 CTB-88F18.4 MRPS16P1 HDAC4 PPP1R2P10 DTX4 CALM1P1 ALDH3A1 MAGEB18 OR7E108P RP11-1036F1.1 RHOBTB2 KLF13 EIF3LP2 PCDHGC3 CHPT1 RP11-983C2.1 RARG
